# APOBEC3F

Organism: Homo sapiens
Source: Harmonizome dataset Pathway Commons Protein-Protein Interactions
Set type: interacting protein
Association: protein-protein associations from low-throughput or high-throughput protein-protein interaction data
Measurement: association by data aggregation

apolipoprotein B mRNA editing enzyme, catalytic polypeptide-like 3F. This gene is a member of the cytidine deaminase gene family. It is one of seven related genes or pseudogenes found in a cluster, thought to result from gene duplication, on chromosome 22. Members of the cluster encode proteins that are structurally and functionally related to the C to U RNA-editing cytidine deaminase APOBEC1. It is thought that the proteins may be RNA editing enzymes and have roles in growth or cell cycle control. Alternatively spliced transcript variants encoding different isoforms have been identified. [provided by RefSeq, Jul 2008] (NCBI Entrez Gene Database, 200316)

Genes (4):
- UBC (ubiquitin C)
- TINF2 (TERF1 interacting nuclear factor 2)
- BMI1 (BMI1 proto-oncogene, polycomb ring finger)
- ACD (ACD shelterin complex subunit and telomerase recruitment factor)

Link: http://www.ncbi.nlm.nih.gov/gene/200316
